Organism: Homo sapiens
Source: ChEA3 tissue library, muscle
Content: genes co-expressed with the factor in samples of this tissue

Co-expressed genes (300):
ASB10 LRRC14B COX6A2 CHCHD10 NEURL1 ADSS1 KCNA7 LDHD PLPP7 SCN1B GPT FXYD1 MACROD1 UBAC1 PERM1 PGAM2 PPM1J PPP1R1A GAMT CCDC28B PROB1 CNKSR1 SH2B2 DVL1 TMEM143
MAPK12 LRRC20 TCAP FHOD1 RILP ACHE WDR62 NOL3 ZNF784 ARX ACADS IPO13 CRAT KCNT1 SEMA6C DMTN ART1 ST3GAL3 LBX1 FAM50B PDK2 TUBA8 MYADML2 NDUFB10 IMPA2
GPR157 KLHL38 DUSP29 EEF1A2 SBK1 AKAP1 CIROZ PEBP4 KCNJ12 TECR ARAF UCKL1 TMEM38A FOXO4 NDUFV1 ENDOG GOT2 MAF1 NUDT8 DENND4B CLUH SLC25A11 CBX7 RPL3L TMOD4
ARHGEF10L CPTP DUSP26 BTBD6 ASB12 USP2 PTP4A3 ANK1 RXRA MDH2 FBP2 CFAP46 CACNG6 ECSIT ZNF76 MRPL38 GYS1 DHRS7C DYRK1B SHISA4 COQ9 KCNJ11 ENO3 TRIM7 DBNDD2
CAMK2B SMTNL2 RPP25L ATG4D UBL4A LINGO4 DEXI TCEA3 PARVB DCAF11 NLRX1 RNF123 ASB16 ATP5F1D LMO1 VPS4A COQ8A TMEM52 FITM1 ACADVL TMEM201 CARNS1 KCNS3 CKMT2 NDUFS8
AIMP2 SGCA FHL3 HADH RASA4 COQ10A CPT1B DUSP13B MAOB FBXW4 HHATL CHRNA10 NMNAT3 PHKG1 S100A1 SYNPO CACNG1 FASTK CYC1 GPIHBP1 PACSIN3 IDH2 HYAL1 ANKRD23 MYLK2
C6orf136 BAG1 TCF15 RTN2 MYOZ3 ORAI1 SLC29A2 MRPS24 TMEM11 UBE2D4 TNNC2 THRA ATP2B2 P2RY2 TBX1 SAMM50 ECH1 PYGM ESRRA ALDH1L1 C19orf47 MECR MBP RGMA PANK4
RPUSD4 FLII CCDC69 KIF1C RORC CA4 CLCN1 CAMK2A TRIM54 RNF157 TADA2B ARHGEF15 SIRT3 OGDH PGM1 MAP3K10 PRICKLE3 CACNB1 SDHA MTLN PFKFB1 ZNF672 D2HGDH HEXIM2 SLC38A3
TLE2 ACO2 PACS2 PEX5 MYBPC2 SMCO1 UQCRFS1 SNRNP35 TRIP10 TRAPPC9 TNNI2 C3orf18 CNNM4 RASA4B HDAC11 MEF2D NDUFS3 GOT1 HAGH TFEB UPK3A PPP1R3F APOBEC2 NDUFB7 PDE4A
FAAH ACSS2 ZNF524 ATP2A1 MAPT CHCHD3 SYPL2 PLAAT1 RNF10 TAFAZZIN HOXC9 SNRNP25 FAM220A JSRP1 CUEDC1 COX10 MIEF2 PLA2G4F CBFA2T3 TEF MYOZ1 KEAP1 NTF4 CLYBL EEPD1
KANK3 NDUFS2 PLCD4 COX7A1 DNAJA3 WDTC1 PGP URGCP SCN4B CTDNEP1 ALDOA SMTNL1 AGPAT3 ZNRF1 COX4I2 GPT2 GPD1 KBTBD13 TACO1 RSAD1 C22orf39 ILRUN MAP2K7 POU6F1 MCRIP2
RASD2 AMIGO1 SEMA4D TBC1D17 DHPS CIMIP2B HJV STBD1 AC007325.4 SLC37A4 ADHFE1 TWF2 FYCO1 MRPS18B STIM1 MVB12B GUCD1 VWA7 DNASE1L1 PMF1 SPSB3 CAND2 USF2 ALDH5A1 USP19

Transcription factor: SNAI3 (snail family transcriptional repressor 3)
